Organism: Homo sapiens
Source: Harmonizome dataset HMDB Metabolites of Enzymes
Set type: metabolite
Association: protein-metabolite associations by manual literature curation
Measurement: association by literature curation

Genes (34):
- PNPLA4 (patatin like domain 4, phospholipase and triacylglycerol lipase)
- LIPC (lipase C, hepatic type)
- APOA1 (apolipoprotein A1)
- LIPA (lipase A, lysosomal acid type)
- CETP (cholesteryl ester transfer protein)
- MTTP (microsomal triglyceride transfer protein)
- CES1 (carboxylesterase 1)
- LIPG (lipase G, endothelial type)
- CEL (carboxyl ester lipase)
- MOGAT1 (monoacylglycerol O-acyltransferase 1)
- PNPLA3 (patatin like domain 3, 1-acylglycerol-3-phosphate O-acyltransferase)
- APOA4 (apolipoprotein A4)
- APOA5 (apolipoprotein A5)
- DGAT1 (diacylglycerol O-acyltransferase 1)
- PLB1 (phospholipase B1)
- CPT2 (carnitine palmitoyltransferase 2)
- LIPE (lipase E, hormone sensitive type)
- MOGAT2 (monoacylglycerol O-acyltransferase 2)
- P4HB (prolyl 4-hydroxylase subunit beta)
- SLC27A1 (solute carrier family 27 member 1)
- MGLL (monoglyceride lipase)
- CD36 (CD36 molecule (CD36 blood group))
- CPT1B (carnitine palmitoyltransferase 1B)
- CPT1A (carnitine palmitoyltransferase 1A)
- APOC3 (apolipoprotein C3)
- APOE (apolipoprotein E)
- PNLIP (pancreatic lipase)
- LPL (lipoprotein lipase)
- DGAT2 (diacylglycerol O-acyltransferase 2)
- APOB (apolipoprotein B)
- PNLIPRP2 (pancreatic lipase related protein 2 (gene/pseudogene))
- MOGAT3 (monoacylglycerol O-acyltransferase 3)
- PNLIPRP1 (pancreatic lipase related protein 1)
- LIPF (lipase F, gastric type)

Gene set: TG(20:3n6/20:3n6/20:5(5Z,8Z,11Z,14Z,17Z))
Link: http://www.hmdb.ca/metabolites/HMDB53877
